Organism: Mus musculus
Source: MSigDB 2026.2.Mm, GO biological process

Members (67):
- Gopc (golgi associated PDZ and coiled-coil motif containing)
- Gm5169 (predicted gene 5169)
- Gm5934 (predicted gene 5934)
- Gm2012 (predicted gene 2012)
- Slx (Sycp3 like X-linked)
- Pygo1 (pygopus 1)
- Gm6121 (predicted gene 6121)
- Tnp2 (transition protein 2)
- Dmrtc2 (doublesex and mab-3 related transcription factor like family C2)
- Rnf8 (ring finger protein 8)
- Epc1 (enhancer of polycomb homolog 1)
- Gm20824 (predicted gene, 20824)
- Gm2030 (predicted gene 2030)
- Gm14525 (predicted gene 14525)
- Brdt (bromodomain, testis-specific)
- Hmgb2 (high mobility group box 2)
- Tnp1 (transition protein 1)
- Gm28919 (predicted gene 28919)
- Gm28961 (predicted gene 28961)
- Xlr (X-linked lymphocyte-regulated)
- Tbpl1 (TATA box binding protein-like 1)
- Sycp3 (synaptonemal complex protein 3)
- Gm29276 (predicted gene 29276)
- Agfg2 (ArfGAP with FG repeats 2)
- Prm1 (protamine 1)
- 3830403N18Rik (RIKEN cDNA 3830403N18 gene)
- Gm20911 (predicted gene, 20911)
- Gm21095 (predicted gene, 21095)
- Cfap61 (cilia and flagella associated protein 61)
- Tssk6 (testis-specific serine kinase 6)
- 1700013H16Rik (RIKEN cDNA 1700013H16 gene)
- Kat5 (K(lysine) acetyltransferase 5)
- Gm1993 (predicted gene 1993)
- Gm28102 (predicted gene 28102)
- Mfsd14a
- Gm21294 (predicted gene, 21294)
- Ccer1 (coiled-coil glutamate-rich protein 1)
- Gm4297 (predicted gene 4297)
- H2al2a (H2A histone family member L2A)
- Gm28510 (predicted gene 28510)
- Selenof (selenoprotein F)
- Sycp1 (synaptonemal complex protein 1)
- Fshr (follicle stimulating hormone receptor)
- H1f7 (H1.7 linker histone)
- Tsga8 (testis specific gene A8)
- Gm21996 (predicted gene 21996)
- Gm5168 (predicted gene 5168)
- Gm29554 (predicted gene 29554)
- Gm20820 (predicted gene, 20820)
- Piwil1 (piwi-like RNA-mediated gene silencing 1)
- Chd5 (chromodomain helicase DNA binding protein 5)
- Gm773 (predicted gene 773)
- Ccdc188 (coiled-coil domain containing 188)
- Ift88 (intraflagellar transport 88)
- Gm29866 (predicted gene, 29866)
- Gm10488 (predicted gene 10488)
- Gm20890 (predicted gene, 20890)
- Nectin2 (nectin cell adhesion molecule 2)
- Gm5935 (predicted gene 5935)
- Psme4 (proteasome (prosome, macropain) activator subunit 4)
- Gm21858 (predicted gene, 21858)
- Kdm3a (lysine (K)-specific demethylase 3A)
- H2bc1 (H2B clustered histone 1)
- Gm21117 (predicted gene, 21117)
- Agfg1 (ArfGAP with FG repeats 1)
- Tmf1 (TATA element modulatory factor 1)
- Pygo2 (pygopus 2)

Gene set: GOBP_SPERMATID_NUCLEUS_DIFFERENTIATION
spermatid nucleus differentiation
Exact source: GO:0007289
